Set: TAL1_erythroblast_mm9_3
Species: Mus musculus (genes given as human orthologs)
Database: Harmonizome dataset ENCODE Transcription Factor Binding Site Profiles
Set type: transcription factor binding site profile
Association: gene-transcription factor binding site profile associations by binding of transcription factor near transcription start site of gene in cell line
Measurement: transcription factor DNA-binding by ChIP-seq

Genes (602):
CEP70, AP2A1, FAM78A, DDIT3, ISG20, PSME3, HBB, STOM, TMEM258, DROSHA, JOSD1, F2, HEMGN, ARHGEF15, DDX56, RNASEL, EMC10, CAD, RPS26, BLVRB, PARP16, AQP8, ZBTB12, ACTRT3, C1orf116,
SLC66A2, FAIM2, LRPAP1, LRRC39, EML3, FHDC1, EFHD2, AGFG2, TFR2, TMEM131L, JAK2, LAPTM4A, DCAF8, CDT1, SDE2, NRAP, H1-1, PAQR6, SMIM5, CDAN1, ING5, GDE1, TMEM234, LIG1, PKD2L2,
MDC1, ISOC2, TPRG1L, PSKH1, CCDC24, SLC25A21, CABIN1, MRAP, TMED1, PDCD4, C19orf12, RHAG, TPCN1, ITGA2B, NOC3L, CYB5R3, SPTB, TLK1, KPNA1, ALDH18A1, SRD5A3, H4C3, SMIM13, TCP11L2, TMEM190,
E4F1, ZCCHC17, SLC30A10, CAMSAP2, C1orf52, LYL1, DPYSL5, SNRPD3, UBAP1L, KLF1, MRPL15, CBLIF, DDX31, TMOD1, IFRD2, KGD4, HLA-A, HMBS, SH3TC2, FAHD1, SIN3A, BACH1, PDK1, RMC1, CERCAM,
TMEM62, SHQ1, KLF11, SYNE3, TRIM10, NEAT1, HECTD3, LMO2, SLC48A1, MPP2, CCL21, DTYMK, EEF2, EPB42, GSE1, SIRAL1, DAPK3, TREML2, ATP2B4, SMAP2, MAP1LC3B, ALDH4A1, H1-2, ASB6, PARVB,
SSX2IP, SBNO2, CFAP126, ATG4B, DNAAF19, NUCB1, ACP5, ACYP1, DNM2, NCOA4, ACHE, NTN3, MAP2K4, TRIM58, DNAJB3P, CANX, PPAN, WWP2, LRRC25, HNRNPH1, TLCD5, SNX22, NDUFS5, SACK1G, TRIM56,
FN3K, ORMDL3, LOC102288414, KDM6A, TLCD4, ORC2, CTSB, JOSD2, TRIM23, EIF4G1, EPB41, PGS1, KLHL7, FECH, SLC2A4, ZC3H4, AACS, COMTD1, SLC43A3, FAM169A, ICAM4, DAAM1, AP5S1, NISCH, ASIC4,
FRRS1, CLK2, TMCC2, HAVCR2, ADAT3, RPIA, NHLRC4, C5orf22, PTGER4, INSIG1, SCARB1, CTSE, SCRT1, CMAS, RNF123, C11orf91, TSPO2, HMGB2, MACIR, PUS1, SRSF5, LSM7, PARL, ATP6V0A1, NEK8,
H4C16, TMC8, PPP1R15A, DDX23, GRAP2, PRDX6, RAD23A, FEN1, C8G, FAM234B, PTDSS2, RPUSD4, RHD, CABP2, TRAPPC13, GARIN5A, KEL, NFXL1, GRINA, TMOD3, CRLF3, GTF3C4, CAMSAP3, ARL6IP1, BAZ1A,
DHDH, PLEKHO2, SMAP1, ATG4D, TP53I13, MST1, ROM1, GINS4, YLPM1, RETREG2, RAB30, GPX1, ISCA1, METTL6, DCAF11, UBA7, RNPC3, MED17, NSMAF, PITHD1, ABHD16A, PIGC, ST3GAL5, MFSD2B, SSPN,
TXN2, FADS3, MOB2, SOWAHA, NXPE2, TXNDC11, FXN, PLEKHA4, EIF3I, SEC14L1, MAPKAPK5, CHIT1, OTUD5, BRD7, USP14, GSTM5, IBTK, INAFM1, FAM53A, SLC25A51, GRK5, NUDT19, WIPI1, RPP25, PPP3CB,
UBE2F, GALNT1, SLC24A1, UQCC3, ROGDI, PELO, EVI5, EAF1, FERMT3, SNCA, GID8, MROH2A, IZUMO1, ABCB4, CCDC171, SMOX, SLC46A3, RNF139, THAP6, SH3YL1, BSG, MYH10, MCPH1, SLFN14, SNX32,
SCAMP4, SPPL2B, POLR3K, XRCC2, AKAP7, GADD45A, UBE2O, ARF5, PYCR2, CENPH, SIGLEC10, RBM39, GTPBP2, LMBR1, SMIM3, STX11, RPAIN, PNPO, ERO1A, CCR1, ZFYVE27, PDIA3, SEPTIN1, BLM, ARTN,
MINDY2, KRT2, PIGQ, OCIAD1, IVNS1ABP, NATD1, DDOST, DSTN, GLO1, TONSL, TSPAN32, DNAJB2, TNFRSF21, DEPDC1B, ARHGEF40, TSPAN8, CNPPD1, SLX4, KIF23, NCLN, PFDN5, A3GALT2, DELE1, B9D2, ALPK3,
CCNE1, MYBL2, NSFL1C, RNF167, FADD, NFE2L2, CITED4, SRRM1, IPO11, HECTD1, PPP1R13B, GGA1, CDC42EP4, EMC9, ACSS1, SLC4A1, CEP57, MGAT4B, CDK5RAP3, BTG2, ERMAP, SLC35B1, ERLN, LBR, ISG15,
SLC9A1, SLC52A3, SNORD37, PDHB, TRAPPC9, H4C14, ERMP1, NPRL3, PHETA2, RPS29, HOOK2, ANKFY1, FBXW7, CTBP1, CSK, GRK6, TNFAIP2, MKLN1, G3BP1, MED15, KCTD7, TMC6, EPOR, ITGA4, MTF1,
BGLAP, GTF2B, KCNN4, NUP88, NUTF2, CLCN4, SLC16A13, USP33, COG1, STX2, TMX1, H3C8, SLC29A1, AK8, GFAP, UTP6, AQP3, YBX3, WFIKKN1, SNORA69, PIRT, IFNGR2, GYPA, MYLIP, NXT1,
ELF1, PMF1, RBCK1, ABCB6, PPP1R37, RAC2, EHBP1L1, ASB1, LUZP1, TBL3, VAMP8, BAZ2A, AFF1, RABGEF1, SLC30A9, PSMF1, TNFRSF14, PLEKHA6, CD248, PGLS, SMIM1, BTNL10P, KIF2C, ABCG4, USP18,
PKHD1L1, CXXC1, TMEM135, RMDN3, METAP2, KLHL24, TNNC1, NDST2, MYNN, SLC25A11, USP7, CEP350, TSSK6, SFTPB, THBD, NCKIPSD, ACKR1, DEGS1, AREL1, ART4, ZRSR2P1, SIPA1, SLC16A10, CLUH, TTC39A,
UROD, CAT, POLR3H, SLC22A4, POFUT1, TUBB4B, LRRC8B, CDC6, CCDC63, SHLD1, FLT3LG, ALAD, ADCY6, PKLR, TLNRD1, CTCFL, CD244, UBE2L6, MOSPD1, USP15, SLC38A5, CS, SLC6A9, ILRUN, THAP4,
H2AC14, PHF13, B3GNT3, AMFR, PDIA2, CCRL2, KCTD14, GYPC, GUCD1, RPL39, VAMP2, SEPTIN8, ACP1, PRDX2, OAF, SMAD3, NFX1, ADD1, SLC44A1, FBXO3, INTS6L, KRTAP10-7, PARP1, SPTY2D1, IL40,
CKAP2L, FICD, CHD9, ARK2N, APEH, EIF2AK1, ARRDC5, CATSPER2, CNNM2, COX7A1, GCLM, WBP4, GLRX5, RPRD1A, TMEM120B, MAP2K2, RAB3IL1, AHCTF1, SHMT2, FAR1, FUCA2, WDR55, HERC1, PRCC, TANGO2,
PPA1, CREG1, TMEM86B, EFTUD2, UBLCP1, MATK, RAB43, NXPE4, FAM76B, TAF1C, DNAJA4, PIGL, EP400, PFKL, IRGM, SLC35E2A, UNC119, EIF3B, SPTA1, IBA57, PLAGL2, DAGLB, ZSWIM9, SNRNP40, IMMT,
WNK4, OR51M1, CASP2, SLC40A1, ABHD15, PAK6, PPOX, CWH43, H4C4, CPOX, FCF1, NDUFA13, HAGH, NANP, WIPF1, C16orf54, EIF5B, TFRC, GSK3A, RABGAP1L, MPPE1, ST3GAL2, YPEL4, ANP32B, ADISSP,
RNASE6, MTFR1
